# phosphatidylinositol 3-kinase complex

Organism: Caenorhabditis elegans
Source: Gene Ontology annotations
Aspect: cellular component
Evidence codes: IBA biological aspect of ancestor; IDA direct assay; NAS non-traceable author statement

A protein complex capable of phosphatidylinositol 3-kinase activity and containing subunits of any phosphatidylinositol 3-kinase (PI3K) enzyme. These complexes are divided in three classes (called I, II and III) that differ for their presence across taxonomic groups and for the type of their constituents. Catalytic subunits of phosphatidylinositol 3-kinase enzymes are present in all 3 classes; regulatory subunits of phosphatidylinositol 3-kinase enzymes are present in classes I and III; adaptor proteins have been observed in class II complexes and may be present in other classes too.

Genes annotated directly (2):
- aap-1 (SH2 domain-containing protein): part of, IDA PMID:12393910
- age-1 (Phosphatidylinositol 3-kinase age-1): part of, IDA PMID:12393910; NAS PMID:8700226; IBA

Further genes annotated to more specific terms (6):
bec-1, epg-8, T23G11.7, vps-15, vps-34, Y34B4A.2

Identifier: GO:0005942
Synonyms: 1-phosphatidylinositol 3-kinase complex; phosphoinositide 3-kinase complex; PI3K complex
Parent terms: is a transferase complex, transferring phosphorus-containing groups; is a membrane protein complex; part of extrinsic component of membrane
Child terms with annotated genes: phosphatidylinositol 3-kinase complex, class III (6); phosphatidylinositol 3-kinase complex, class I (1)
